Organism: Caenorhabditis elegans
Source: WormEnrichr library Anatomy AutoRIF Predicted zscore
Set type: genes predicted for the term from their co-expression with genes already linked to it

Genes (200):
W09C3.7, hdl-1, acp-3, scav-2, C17H12.3, C14A6.16, F59A6.4, perm-4, ZC513.3, C06C6.7, K11D2.4, cyld-1, W03C9.1, F59A1.15, F47B3.7, catp-4, bre-3, F44D12.8, skpo-1, Y52D5A.2, nte-1, F53B2.5, F54F7.2, Y59A8B.21, nte-2,
abt-1, frk-1, H06I04.5, B0361.11, K07F5.6, R11E3.1, F49E11.7, F36D3.5, acs-15, C36H8.1, T05A7.6, tat-3, csr-1, tbh-1, aak-1, spe-15, spe-21, Y92H12A.2, oac-50, ncr-2, K02F6.1, wht-8, Y51H7C.9, nep-10, C27B7.6,
T21G5.1, T19D12.5, jmjd-1.1, snf-5, F36A2.14, C09H10.9, cht-3, W03D8.9, tsp-18, acs-18, Y113G7C.1, F40E12.2, spe-47, F37A4.4, nep-8, kin-5, moa-1, Y69A2AR.19, gipc-2, gipc-1, sulp-6, Y18H1A.15, Y53C10A.10, irld-6, F47D12.7,
Y116A8C.24, spsp-1, hdl-2, R10F2.6, kel-10, Y22D7AR.7, F59E12.3, spe-41, dhhc-13, clec-153, alg-4, T25B9.6, Y57G11A.2, wht-5, C18E9.8, C39D10.7, F32H2.7, T25B9.5, acdh-5, nep-6, gsp-3, T16A1.2, ttbk-8.1, T08B6.4, acs-6,
Y69E1A.3, Y43F8A.2, wht-4, K06A1.2, R08C7.5, Y119C1B.1, nep-13, K07A1.13, F53B6.4, C27D8.2, T20B6.2, T25B9.4, best-20, oac-9, M88.3, snf-9, B0524.4, T10E9.4, clec-152, glna-1, acs-10, vbh-1, clec-79, F49C12.15, Y48G1C.5,
cul-3, nsph-3.1, F10D11.5, F26A1.3, T22C1.8, C18H2.5, F54H12.8, pei-1, Y32F6A.6, ptp-5.3, W03F11.4, T04G9.7, R05D3.3, F01G10.5, M162.7, W03B1.9, W02B12.12, ttbk-8.2, alg-3, klp-17, T15B7.14, C17H12.12, acdh-4, Y39B6A.25, oac-8,
Y39B6A.30, E03A3.1, spe-40, ddo-3, ZK1053.2, ZC317.6, ZK938.1, snf-10, ZK892.3, glo-4, rpn-6.2, F44G3.7, best-15, F25F2.1, F38H4.5, fer-1, Y40B10A.4, spc-2, best-12, C01G5.4, clp-3, F55A11.11, H08M01.1, F15D3.4, spe-26,
C44B7.5, pad-1, pfk-1.2, C17G1.2, M176.9, cpb-1, W03F8.2, B0524.2, anp-1, nsph-3.2, pck-3, ZK353.4, C47D12.5, C34F11.1, F38H4.4, C48B6.4, H05L14.1, F54F12.1, Y69E1A.1, C09B9.7, pph-7, perm-2, sst-20, F55B11.3, oac-19

Set: reproductive tract
